Neophascogale lorentzii: curated Gene Ontology annotations
Source: UniProt-GOA
Evidence codes: ISS sequence or structural similarity

mitochondrial inner membrane (cellular component, GO:0005743)
- MT-CYB (Cytochrome b): located in, ISS
